# DNA ligation (GO:0006266)

Organism: Mus musculus
Source: miEAA, GO Annotations indirect mature

microRNAs (17):
- mmu-miR-1195
- mmu-miR-124-3p
- mmu-miR-129-5p
- mmu-miR-1938
- mmu-miR-2136
- mmu-miR-3062-5p
- mmu-miR-3089-5p
- mmu-miR-30e-5p
- mmu-miR-328-3p
- mmu-miR-466d-5p
- mmu-miR-466i-5p
- mmu-miR-466k
- mmu-miR-466l-5p
- mmu-miR-686
- mmu-miR-704
- mmu-miR-743a-3p
- mmu-miR-743b-3p
